# MP_ABNORMAL_HEMOGLOBIN_CONCENTRATION_DISTRIBUTION_WIDTH

Organism: Mus musculus
Source: MSigDB 2026.2.Mm, Mammalian Phenotype Ontology

anomaly in the standard deviation of the distribution of erythrocytes by their cellular (individual) hemoglobin concentrations

Members (11):
- Add1 (adducin 1)
- Ahsp (alpha hemoglobin stabilizing protein)
- Ank1 (ankyrin 1, erythroid)
- Enam (enamelin)
- Kcnn4 (potassium intermediate/small conductance calcium-activated channel, subfamily N, member 4)
- Kel (Kell metallo-endopeptidase)
- Kmt2e (lysine (K)-specific methyltransferase 2E)
- Piezo1 (piezo-type mechanosensitive ion channel component 1)
- Prdx1 (peroxiredoxin 1)
- Rasa3 (RAS p21 protein activator 3)
- Zfpm1 (zinc finger protein, multitype 1)

Exact source: MP:0008849
